Gene set: hsa-miR-4746-3p
Species: Homo sapiens
Database: Harmonizome dataset TargetScan Predicted Nonconserved microRNA Targets
Link: http://www.targetscan.org/cgi-bin/targetscan/vert_70/targetscan.cgi?mirg=hsa-miR-4746-3p
Set type: microRNA
Association: target gene-microRNA associations predicted using nonconserved miRNA seed sequences
Measurement: association by computational motif search

Genes (120):
IGF1R, TMEM214, MIR205HG, GLI4, FAM177B, TBC1D10C, GAK, ATP1A1, GPR20, GIPC3, C19orf44, HUS1, MED29, TIMM44, BOC, RASSF3, B4GALT6, LYRM9, BMP1, ARC, LMTK2, TNFRSF11A, DUSP3, RPL3L, NNAT,
SRP19, GPR153, LRRC10B, UQCC6, PRKCE, PROSER2, RUSF1, ITPR2, PTPA, PLXNB2, GJD3, CCDC85C, FGFR3, PACS2, CASP2, C22orf39, FOXL1, HEG1, WDR5, CLIC6, TECPR2, ATG7, WARS1, HSD11B1, DRC8,
UGGT1, CHN1, ZNF17, QRICH2, ABCC5, ISX, GPCPD1, TNS3, RBM47, FAM20A, MPO, NPM3, PTEN, API5, GYS1, CDYL2, RPL22L1, PRKACB, SLC35B4, TRIM21, ATP11A, NDUFB11, EGFR, LINGO4, LYNX1,
KCNK4, BCL2, GRIN2D, B9D2, PGGHG, RAB43, MFSD11, PLXNA1, ZFYVE28, LTO1, HABP4, CAMKK2, B4GALT7, SLC29A4, ENTR1, MGMT, ABL1, ITGA2B, PHLDB3, NOG, PCSK4, SLC25A1, NCKAP5, TSSK1B, SEMA4A,
RRP1, CMTR1, CYB5R3, FGFR1, PRRT1, C16orf82, STX6, RALGPS1, IFNA21, CREBL2, BCL2L11, NRM, TMEM80, PLEKHM1, UMPS, PRR23B, CYBC1, RNF112, RORC, EMC8
